Gene list: Columnar_cell
Species: Homo sapiens
Database: Enrichr library Jensen TISSUES
Set type: genes or proteins expressed in a tissue or cell type
Resource: http://tissues.jensenlab.org/

Genes (19):
- CDX2 (caudal type homeobox 2)
- CEACAM5 (CEA cell adhesion molecule 5)
- CHGA (chromogranin A)
- KRT13 (keratin 13)
- KRT14 (keratin 14)
- KRT17 (keratin 17)
- KRT18 (keratin 18)
- KRT19 (keratin 19)
- KRT20 (keratin 20)
- KRT5 (keratin 5)
- KRT7 (keratin 7)
- KRT8 (keratin 8)
- LGR5 (leucine rich repeat containing G protein-coupled receptor 5)
- MUC1 (mucin 1, cell surface associated)
- MUC2 (mucin 2, oligomeric mucus/gel-forming)
- MUC5AC (mucin 5AC, oligomeric mucus/gel-forming)
- MUC6 (mucin 6, oligomeric mucus/gel-forming (gene/pseudogene))
- NKX2-1 (NK2 homeobox 1)
- TG (thyroglobulin)
